Organism: Homo sapiens
Source: Probes & Drugs

Targets (4):
- GYRA: biochemical pActivity 7.87
- GYRB: biochemical pActivity 7.87
- PARC: biochemical pActivity 4.0
- PARE: biochemical pActivity 4.0

Compound: coumamycin
